Organism: Homo sapiens
Source: Harmonizome dataset Klijn et al., Nat. Biotechnol., 2015 Cell Line Gene Expression Profiles
Set type: cell line
Association: gene-cell line associations by differential expression of gene across cell lines
Measurement: gene expression by RNA-seq

High expression (1068):
LOC100506860, CKMT2, NOX1, TACR2, KCNQ1, SUGT1P3, KCNQ1OT1, GPALPP1, SLC12A2-DT, TBC1D4, GUCY2C, MLXIPL, RPS9, RPL22, KIF9, TSC22D1, PLEKHJ1, RPL30, CHST5, CEL, RASL11A, STARD13, RPP14, CLYBL, ADCK5,
TM9SF3, ABHD13, RPS10, CLDN15, RPS10-NUDT3, LRP4-AS1, ETS2, CHDH, SLC12A2, ABHD14B, GPR35, OTULINL, LRP4, MRPS28, MLEC, NAALADL1, THEM6, SIAE, DELE1, EPHB3, COX6A1, TM9SF2, ACADS, HSD17B12, COG3,
DHRS11, POLR1D, ACSS1, VPS51, PABPC1, VWA8, GSDMA, COMMD6, RPL21, LNX2, KIAA1143, LOC100506548, ENGASE, AMN, NAGS, TKFC, CES2, RPLP0, ACAD10, DMAC2L, MIPEP, GRTP1, EPHB2, CRYL1, TPTE2P5,
TMEM45B, TASP1, GPD1, MIPEPP3, HNRNPA1L2, NUDT15, LETMD1, SLC25A15, RGMB, VSIG10, SCAMP1-AS1, AK3, LOC730081, LTA4H, DUSP16, UPF3A, UBAC2, TMEM253, LAMP1, FBXL6, RBM12, MIR621, RAB15, MANBAL, RPS25,
MIR1227, EBPL, LOC100289511, RPS3, ALDH1B1, RPL8, TPT1, MED4, ALG14, VPS36, DGAT1, AGMAT, PAN3-AS1, IFT88, SLC39A5, PDHB, KHK, QARS, UNC119B, RPS4X, CHCHD7, ARRDC3-AS1, ETV4, ANGEL1, RPL27A,
CCNI2, HOXB9, EFNA2, RBM26-AS1, SURF6, SERPINB6, DHX35, LOC286190, C9orf152, RPS23, REEP6, MIR4695, VDR, NDUFA10, NUFIP1, SPATA25, NORAD, EEF1B2, LACTB2, GATD1, TBX10, MICU2, BTF3, NUBPL, PLCB3,
GPX2, SNHG29, CCNO, ESRRA, PIGU, SUCLG2, RPS20, HSD17B4, LOC100288846, RAB20, SH3YL1, RPL5, CERS6, SLC25A6, FOXO4, EIF1AX, CLCN2, PCCA, TIMM10B, CDCA7, CGREF1, SLC25A3, SLC3A1, NFS1, PPIA,
ELOVL7, IPO5, GPR160, MAOA, ERGIC3, RPL3, BKGD, EEF1G, RSPH1, ADD3-AS1, MIR1292, DNAJC16, AHCY, RPS14, UBOX5, GHDC, ZNF169, RPIA, DENND4C, XRCC4, ZBED3, COX4I1, KIF5B, SEC23B, TSGA13,
TST, SAP18, LRCH1, ATP7B, PCMTD2, FASTKD5, SMIM26, SLC25A26, XPO4, PAN3, ALDH4A1, SNRPB, NDRG2, DHRS1, EIF4B, ERN2, CUL4A, ALG5, FITM2, NDFIP2, SDHD, UCHL3, SLC35H1, RPL15, ARHGEF10L,
LINC01134, RPGR, AIFM3, ETHE1, PRR15L, SNX5, ZNF696, ZNF664, ZNF664-FAM101A, RPL35A, POC1B, BIVM, PSEN1, RNF43, DAGLA, DNAJC15, HDAC11, SPATA2, ESD, HIGD2A, SLC41A3, ING1, IGBP1, PFKFB2, CDADC1, MGAT5,
RPSA, LRIG1, RPS29, DCUN1D2, RGMB-AS1, PRKAR2A, TRABD2A, DCTN4, RPLP2, ADCK1, MRPS27, C2, MRPS31, AMACR, DHFR2, ARSD, AKR7L, KDM7A, CCDC174, TGDS, LINC01560, SUCLA2, SMIM15, THRA, KDM7A-DT,
LBR, FANCF, PET117, BIVM-ERCC5, HIBCH, METTL15, WNK2, DFFB, ACVR2B-AS1, CYC1, MLLT6, C1QTNF3-AMACR, TRAPPC6A, ZNF740, RPSAP9, LYRM4, GLS2, PROSER1, ACY1, KCNRG, LYPLA1, ANO9, RPRD1B, MACROH2A1, UQCC1,
SPATA13, PHETA1, ACOX2, EIF2A, TFDP1, ENTPD6, AK9, PGGHG, KLF3, ZNF506, OSBPL2, ARIH2OS, TRIM13, ZDHHC11B, ABHD14A-ACY1, SLC35A3, BORCS7, HSPA12B, ACSS2, DAZAP2, AKR7A3, COX7C, RPL27, DCP1A, USP12,
TOP1MT, IL17D, NAA16, BATF2, FRAT2, ATP2C2, ANG, AKAP1, SYF2, SEC16B, GK5, PSPC1, AXDND1, SLC39A4, CCSER2, COQ7, STK24, PKLR, CFAP221, MRPL30, PKP2, SUCLG1, CCNB1IP1, DIS3, NEK3,
PCID2, HNF1A, LOC100130987, NSUN5P2, CCDC12, SNHG4, C2orf15, CHRAC1, EIF3H, SPIRE2, CCDC122, SPPL3, POC1B-GALNT4, ZDHHC20, TLDC2, GTF2H3, SRSF5, DENND1C, TUSC2, RPL14, SLU7, CSTPP1, RBIS, LCOR, CASC2,
SLC46A3, EVPL, SAP30L, RBM3, PLEKHH1, WBP4, SLC16A1, CHPT1, MUC3B, NAXD, MIR3654, SMIM20, C2CD5, ACVR1B, YEATS4, SACK1E, TPD52, CRLS1, FAM120A2P, GALNT4, CDK8, MRPL57, LGALS4, DCAF11, SUDS3,
RAB11FIP4, MIR632, SLC67A1, PTPRA, CAMKMT, VIL1, ADD3, RASSF3, MIR2110, ZBED5-AS1, GLYCTK, PPP1R36, TRAF5, MAPKAPK5-AS1, PRMT3, TPRG1L, RBCK1, CCNG1, NCR3LG1, MCMDC2, RNF123, EEF2, PRELID3B, DDC, NIPAL2,
RPS2, MUC3A, EHHADH-AS1, BORA, S100A5, PRXL2B, N4BP2L2, RPS21, GSS, RPS13, ACTL10, LTK, MTFR1, ANKRD10, RAB2A, ITPA, SLC52A2, ANAPC7, TSNARE1, TMEM74B, LOC100507316, MTRF1, TMEM53, COX7A2L, TM9SF4,
RPS15A, MTCH2, GNPNAT1, EEF1D, ASIC1, CDHR2, CDC26, TFDP2, WNK4, DDAH1, TMEM177, TSC22D1-AS1, ANXA4, PTDSS1, KBTBD6, UXT-AS1, FUT4, STX3, BRI3BP, ERCC5, MACROD1, MDH2, SLC35C1, MROH8, ZNF710,
PRELID2, PIK3R1, EFCAB14, MYH7B, MTIF3, TMEM51-AS1, ZDHHC3, NDUFC2-KCTD14, PPP1R16A, GMDS, IL17RE, ZNF511, CASP6, ZFAS1, HMGCL, PIGZ, ERBB3, UQCRC2, CAPN5, TRIM72, FADS2, MZT1, ALDH2, FBXO34, MRPL15,
ZNF706, SINHCAF, ADAP1, HSPD1, MRPS18B, TOMM70, RNF44, MGAT4B, ZNF252P-AS1, TPT1-AS1, SLC10A5, ABCB7, TSG101, SRSF8, MKKS, LOC100507283, C8orf44, FERMT1, MIR1229, IMPDH2, SEMA4G, MAT2B, SP6, HOOK1, MYCL,
PEX16, MRPS35, PAXIP1-DT, UFM1, TMEM68, TGS1, PEX5, MGC15705, ECSIT, KLHL23, FBXO21, CAMLG, C14orf93, GPD1L, LZTFL1, ELF1, TRIM41, MCCC1, ZFPM1, TOMM20, TNFRSF25, BIN1, GNPAT, SLC68A1, PHOSPHO2-KLHL23,
FZD5, YWHAB, GATC, CMTM4, LY75-CD302, ALG11, L2HGDH, FCGRT, CA9, ZFAND1, SLC37A4, RMDN1, THSD1P1, ICOSLG, MIR2277, RPUSD4, RPL35, FMO5, THG1L, CXADR, MCCC2, MPHOSPH8, NDUFS1, TSFM, KIZ,
RPS18, RGS11, RPL31, PGAM5, MIR3655, TEX264, RNASE4, PFKL, PLS1, SNHG6, PTRHD1, CIDEC, LPAR5, KICS2, EIF2S3, PARL, LOC100508408, HMGB1, CANT1, DNAH6, RACK1, SMARCD2, SNHG7, PARP4, GMDS-DT,
PEBP1, CXorf38, SYS1-DBNDD2, ORMDL3, PMS2P9, PEX2, MYO15B, KAT14, RABL3, GFUS, SERPINB1, PABPC3, PRDX5, LOC100129046, MGAT4A, SNX31, LOC100288842, NR1H3, PALD1, CAMKK2, CDK5RAP1, ACSL5, PUS7, NDUFB5, SOX9,
HDAC1, COG6, SLC43A1, PLEK2, USP30, DEPTOR, DNAAF2, IP6K2, MIR611, SMAD5, RPL9, DTD1, RNF114, DLEU1, TMEM70, NTHL1, LRRC75A, TMEM101, NDUFC2, NABP2, VGLL4, LOC100506518, YWHAZ, LOC100507258, MTG2,
EIF4EBP3, NARS2, AZIN1, SLC67A2, CDKN1B, MTMR11, STAU1, CCDC175, SLC26A5, MGST3, FAR2, EXD3, IFITM1, NOS3, PPP1R26-AS1, GAS6, MRPL16, COQ8A, ZNF852, GCSHP3, NDUFA9, TMEM129, RBAKDN, FBXL14, SH3BGRL2,
RIDA, LYRM7, EBP, HSD11B2, DPY19L4, MAP1LC3B2, DNAJC19, FAAH, MRPL23, DBNDD2, JPX, SPON1, OCLN, CAMK2N1, PDK2, SMIM3, CALML4, RPS6, PYM1, LOC100293704, MAP7, RAPGEFL1, MAPKAPK5, TCAIM, AXIN2,
CSTF3, REPIN1, API5, TMEM161B, LARGE2, SLC44A1, FCGBP, STK35, KCTD14, RAB3IP, ZNF837, SLC29A1, PLB1, PPP1CC, DNAJC14, EIF5, APPL1, VWA5B2, CYP3A5, DNAJC3, RNF6, OSBP, DCAF16, SLC25A25-AS1, IDH2,
RPL11, DHFR, RPL13, VRK3, LOC439994, TMEM80, KANSL1-AS1, FCHO2, NOP53, LOC100506606, EIF3F, SUGT1, CA13, LFNG, TRIM68, DNAJC3-DT, ATP1A1, RB1, BTNL9, LOC728975, UBE2V1, ARF3, EEF1A1, NEURL2, TPPP,
ARFGEF1, PXMP2, NSA2, TMEM41B, MTDH, ZNF57, LINC00910, APEH, CCNP, UBE2K, GMPR2, DLL4, WDR97, BORCS5, SMIM11, PLEKHG6, TRAF7, PRKX, TTC16, PLPP6, LINC-PINT, CMTM6, BLOC1S1, PSMF1, COX14,
SLC35D2, LOC400099, MIR3610, NOSTRIN, MIR639, EHHADH, TXLNG, MIR423, FHIT, LOC113230, LOC145837, ABCG5, HSPA9, VIPR1, VILL, PPARGC1B, RAB25, GPSM2, LOC731605, CNPPD1, JAGN1, LPCAT3, SLC9A3-OT1, PRDM4, ACTR8,
LGALS3, LDLRAD1, HDHD3, NDUFB9, RPL32, PDSS1, LOC100293044, SCAMP1, RPL7A, LOC100506302, LINC00997, SLC67A1-AS, C8orf33, CIPC, VHL, EIF3E, PXMP4, XRN2, ZNF91, ZIC2, H19, PCMTD1, PUS1, CDHR5, RPL6,
RBBP9, SFT2D3, DYNC2I1, RALA, PDHX, SNORC, SLC12A9, WBP11P1, RPL37A, TAF1L, EML4, FGFR4, KHNYN, LOC100505549, TMA7, LINC01011, SLC18A2, SOAT2, TCF7, BCL2L15, PPARA, ASB14, PRSS54, ZNF16, TMEM9B,
STARD10, CYB5A, HNRNPA0, AXIN1, MRPL49, NDUFB2-AS1, ITPKA, ARFIP2, LOC100507599, SMAGP, UBXN1, ABLIM2, APOM, NDUFAF2, ATP8B1, PIGH, TSEN2, MRPL22, MIR4707, TMEM67, MYO1D, EPCAM, ZNF254, SYBU, BLOC1S1-RDH5,
GORASP1, ABCC6, PARS2, TDRD3, TMBIM6, ACAD8, ARL15, LACC1, SCML1, GSDMD, DHRS12, NACA2, PDSS2, SHLD1, SMPD3, DDB1, CDC16, TMEM94, SHF, COX7A2, MAP2K6, NCBP2AS2, TCFL5, MARVELD3, VDAC1,
CMAS, AP1S1, USP37, CMBL, DECR1, IL17RB, PIGV, DUSP8, TMT1B, C8orf82, PDZD8, RPL19P12, AUH, DGAT2, TMTC4, PFDN4, MPC2, KPNA3, ELAPOR1, RNF141, FAM87B, OXR1, TRAK1, MAF1, FUT2,
MECOM, RALGAPA2, KIF9-AS1, IPO7, EPHA10, CELF3, ZKSCAN1, NLE1, GRAMD2A, TFAP4, FBXL3, GLTPD2, GRB7, RAPGEF4, TMED2, ARB2A, ARHGAP39, CYSTM1, BPNT2, ATG9B, CATSPERQ, ZNF707, CPNE3, SPTLC2, MMEL1,
CFAP126, EPB41L4A-AS1, TFAM, NIPAL1, FBXL15, DNAJC22, ST7-OT4, ZNRF3, EAF1, CMC1, LHPP, WASL, MANSC1, RAB4A, ASTE1, INTS6, ADGRF3, NMNAT1, LYPLA2, PMPCB, LOC100507656, ACTR3C, LOC100131373, ATP5F1C, SNHG11,
ZNF321P, TRAPPC9, MARCHF9, UQCRB, SYPL1, EPB41L4B, ST7-AS1, AHCYL2, EAPP, CCDC47, SLC7A1, PRR5L, ALDH18A1, ZFPL1, ATP5F1B, PNRC2, ZNF816-ZNF321P, ACTR3B, NME2, MYO7A, PGPEP1, SLC45A3, PDHA1, LOC100129484, PTPN3,
MIR4442, PPM1H, DICER1-AS1, GSDMB, ISY1-RAB43, PIBF1, ZC3H13, NKPD1, TTC41P, U2AF1, APEX1, SLC33A2, OGA, HNRNPA1P10, C9orf85, NACA, SCP2, SFT2D1, CFAP263, MIX23, TMEM186, FAM222A, UQCRBP1, REM2, TMED6,
TMC4, RALGPS1, SERINC3, CNIH1, AKAP11, USP30-AS1, FNDC3A, CAB39L, TSPAN7, DUSP18, RPL19, PAK1, SGPP2, CSNK2A1, RPL28, ISOC1, FOXP4, CYB5B, NAA20, PATL1, MGST2, FBXO36, PDK3, SRD5A1, MRPS16,
ATP1A1-AS1, HKDC1, GALNT12, NRIP2, EPB41L2, ASB13, OXA1L, MCRS1, LOC100506314, AVL9, UQCRC1, DDN, NPDC1, PCCB, ZFP41, OVGP1, IDNK

Low expression (528):
OVOL3, TFAP2E, PKN1, MORC2, SEPTIN7, LOC728024, CHCHD5, APC, BBS10, RTL8A, PARP6, SLC25A12, GDI1, GSEC, RFTN2, ST3GAL5, TFIP11, FAM50A, NPAS1, MRPL45P2, KATNAL1, FLNA, NOCT, FUZ, VBP1,
PHF1, CARD8, CCDC148, BNIP2, UBL4A, FLACC1, NR4A3, G6PD, NAGK, ST3GAL4, MECP2, CAVIN4, DRP2, GRAMD1A, SNX18, SPAG16, RNF215, BCKDK, VN1R1, PRKACB, IDS, LMO4, FER, MSTO2P, AP2A1,
PRPF3, NUP62, PGBD4, PPP3CC, RPL10, DUT, PTOV1, STARD3, HLTF, MSTO1, POFUT4, GBA1LP, TANC2, RTL8B, TMEFF1, MTERF1, LOC100510710, INTS3, RO60, CABYR, SUPT4H1, SIX1, CEP70, CIC, TMEM17,
WDR44, SECISBP2L, PAF1, SMAD7, BACH2, ASCC2, VMA21, RNF111, LRTM3, SRGAP2B, IMPACT, ALG13, NDEL1, SRP19, CDAN1, DNAJB4, ESS2, MAPK6, HMGN3, ZNF772, MSN, MINDY2, LAGE3, GPNMB, KLHL22,
FUNDC2, NEK1, PACS1, ZNF609, DENND10P1, SCARF2, BLZF1, KLF7, MORF4L2, FBN1, PRC1-AS1, TWSG1, VPS18, MIR1915HG, HHEX, NFATC1, CASTOR1, MNS1, ATP6AP1, F8, NRBP1, RGS19, HOOK3, CENPE, HYLS1,
COPS2, MEIS1, ZNF778, VPS35L, AASS, SMCHD1, HTR2B, NR3C1, SNORD16, RDX, PPP4R1, ATRN, SCARNA15, RAD51C, DEF8, PURB, PANX2, CHST7, VEGFB, ST6GALNAC6, ZNF70, BICD1, CENPI, RTTN, LOC100506023,
AOC2, DEGS1, CHSY1, KIAA0513, EID1, ZNF75A, ATP8B3, OSBPL6, GNB5, SNAPC5, ADAM11, HERC1, SLC4A1AP, NRM, MTMR3, FERMT2, ARSB, PTOV1-AS1, ARFGAP3, MAP7D1, MORF4L2-AS1, ZNF22, PRC1, RASSF8, PPP1R18,
CUL4B, LOC389247, COPS4, WWC2, FAM184A, MYO5A, MYLK2, ZNF449, NAA10, MAP4K2, CDC73, HOMER2, SCLT1, NUMBL, FAM20A, RASD2, KLHL5, LMF2, GPS2, DUBR, VKORC1, RBMS1, AFG2A, TSPAN4, BOLA3-DT,
CNTLN, TMCC2, COQ10A, MYBL1, TUBB, INPP4A, SHCBP1, PSMA4, DPYD, C2orf92, CPLANE1, VAPA, ZBTB46, CAPS2, BBS7, EDC3, MAP3K3, CNIH3, MT-TH, CFAP96, CPT1C, SMARCA1, TRIP4, EMD, NCAPH2,
TRPS1, SCAF1, MOSPD1, GAPVD1, UBE2M, BANP, ZNF638, PHTF2, MRAS, TPST1, TOR1AIP2, TP53BP1, GAB3, SNX24, HELQ, QKI, SYNGR1, KIF23, MRPL55, TBL1X, ZNF543, CHST14, AOC3, POMK, MT-TK,
NEXN-AS1, TSSK2, CHD9, KCNE2, RHBDL3, SGTB, PLEKHO2, CAMTA2, ECI2, MORF4L1, PIAS3, STON1-GTF2A1L, PRPS1, SLC9A6, GPR137C, NPR1, KIF7, LINS1, GPR176, DCTN1, CFL2, ZGRF1, PDZD4, SMCR8, LMAN2L,
OAZ2, VEPH1, CHML, RUFY2, ACTB, PLEKHH2, FAM24B-CUZD1, LOC100507033, COMMD1, C18orf54, MED12L, ZNF22-AS1, ELK4, TEX28, SKIDA1, ST3GAL1, DCP2, HTATSF1, TRIM17, SPECC1L, SPACDR, TEX56P, ZC3H12C, PDGFC, HHAT,
POGZ, ATP6V1E1, GGCX, PNKP, SF3B4, SELPLG, HSPA1L, FERRY3, PLRG1, NDC80, ARIH1, IKBKG, C4B, FNBP1, CCDC88A, LHB, TICAM2, C1QTNF6, TET2, PJA2, ZSCAN26, PLEKHG2, SNORD83B, ANKRD54, EFNB3,
SIN3B, LINC00310, VAMP7, CHORDC1, SIX4, UBE2A, PLXNB3, SCMH1, ANKRD50, OSTM1, YTHDC2, AP4E1, CHFR, MOB3A, SLFNL1-AS1, TM2D2, SS18, EPG5, RNF2, FAXC, ANKRD17, LGALS1, EML3, ATF5, MYO9A,
TLR1, BOLA2B, RIT1, WWC3, CTDSPL2, SLC10A3, SRGAP2, LOC100506014, TIMM22, SACS, FAM107B, GTF3C1, ID1, GBA1, IL20RB, TCEAL9, MT-CO2, ING2, OIP5-AS1, CLIP4, TRAM2, NPIPB11, FRMD6, CLEC2D, TUBB4A,
NSMCE3, DZIP3, DNAAF4-CCPG1, KNSTRN, SHC4, DNAAF9, UBL7, POLH, GSK3A, NIBAN1, MSANTD3-TMEFF1, C4A, USP38, CFAP20DC, SNORD76, SLC16A6, TSPAN10, NUF2, CRKL, AAK1, PDE4B, PIP5K1A, MT-TE, POLR3H, NUCB1,
GRWD1, PIAS1, WTIP, AP3M2, NLGN2, VLDLR, MAP4K4, SEMA7A, NF2, AKAP13, PKD2, MT-ND4L, HAPSTR1, HAPLN3, LOC100507156, NSDHL, CACNA1G, FBXO43, MIDEAS, RPS6KC1, SSC5D, GSDME, PRMT9, STOM, MT-TT,
BCAS2, DENND4B, HAX1, GPER1, BBS4, AGO3, PNMA1, HGSNAT, BUB1B, PRKACA, SMPD1, FRMD6-AS1, MT2A, CHM, MED8, PSMD10, MCC, DAPK1, UTRN, IPO9, CHN1, POLG, CRELD2, ZNF274, CPM,
FLT3LG, S1PR5, FKBP15, TCEA2, DTX3, LINC00630, IKBIP, PRKAR2B, NAGA, ZNF530, GPC1, PGBD1, CORO6, CCPG1, SEPTIN6, CIART, GNE, MED27, LOC642852, MT-TM, ADPGK, MDFIC, PTGR2, GRIK5, LOC145783,
ATP8B2, CIP2A, SPDYE1, AMZ1, CCM2, EME1, TNFRSF13C, NRP1, OCRL, FJX1, PRSS53, ZNF512B, HMGN3-AS1, DZIP1L, WIPF1, HOMER3, SGCE, SGO2, C22orf46P, LYST, MTMR9, TENT5B, SNORA67, UNC45A, COL1A1,
CKAP2L, MINAR1, BCL2L13, NKAP, BMS1P20, SEC24D, PHEX, AKAP10, EXOSC9, GABPB1, LOC90784, TRPC1, FIRRM, FTO-IT1, FCRLB, DEMA1, CERCAM, ACAP1, TGFB2, INPP5E, MT1X, SLC38A12, CPED1, PRR14L, ATP6V0E2-AS1,
BRF2, CBX6, POLR3D

Set: SW 1463
